microRNA set: mir-483
Organism: Rattus norvegicus
Source: miEAA, miRBase Family precursor

microRNAs (1):
rno-mir-483
